Rhomboid pseudoproteases (IRHOM)
Drosophila melanogaster, FlyBase gene groups

Identifier: FBgg0000954
Parent terms: subgroup of Serine-type non-peptidase homologs (S-NPH); subgroup of Rhomboid-like proteins (RHOM-L)

Members (1):
- rho-5 (rhomboid-5)
